microRNA set: negative regulation of neurotrophin TRK receptor signaling pathway (GO:0051387)
Species: Homo sapiens
Database: miEAA, GO Annotations indirect mature

microRNAs (12):
hsa-miR-124-3p hsa-miR-4782-5p hsa-miR-1299 hsa-miR-378j hsa-miR-5706 hsa-miR-148b-3p hsa-miR-548p hsa-miR-6839-5p hsa-miR-26b-5p hsa-miR-142-3p hsa-miR-516b-5p hsa-miR-1468-3p
